glaucoma secondary to spherophakia/ectopia lentis and megalocornea
Homo sapiens, GenCC gene-disease validity submissions

Identifier: MONDO:0016559

Genes (1):
- LTBP2 (latent transforming growth factor beta binding protein 2): supportive (autosomal recessive, Orphanet) PMID:20179738 PMID:22025892
